NAA30
Homo sapiens, miEAA, miRTarBase mature

microRNAs (66):
hsa-let-7a-5p, hsa-let-7b-5p, hsa-let-7c-5p, hsa-let-7d-5p, hsa-let-7e-5p, hsa-let-7f-5p, hsa-let-7g-5p, hsa-let-7i-5p, hsa-miR-101-3p, hsa-miR-122b-3p, hsa-miR-1285-3p, hsa-miR-130b-3p, hsa-miR-144-3p, hsa-miR-15b-5p, hsa-miR-183-5p, hsa-miR-1915-3p, hsa-miR-203a-3p, hsa-miR-2053, hsa-miR-21-3p, hsa-miR-21-5p, hsa-miR-2467-3p, hsa-miR-296-3p, hsa-miR-3120-5p, hsa-miR-3187-5p, hsa-miR-326,
hsa-miR-330-5p, hsa-miR-3664-5p, hsa-miR-3689d, hsa-miR-371a-5p, hsa-miR-371b-5p, hsa-miR-372-5p, hsa-miR-373-5p, hsa-miR-377-5p, hsa-miR-378g, hsa-miR-4257, hsa-miR-4458, hsa-miR-4486, hsa-miR-4500, hsa-miR-455-3p, hsa-miR-4666a-3p, hsa-miR-4802-5p, hsa-miR-486-3p, hsa-miR-500a-3p, hsa-miR-501-3p, hsa-miR-502-3p, hsa-miR-5189-5p, hsa-miR-548c-3p, hsa-miR-550b-2-5p, hsa-miR-569, hsa-miR-590-3p,
hsa-miR-6086, hsa-miR-612, hsa-miR-616-5p, hsa-miR-6499-3p, hsa-miR-6510-3p, hsa-miR-6516-5p, hsa-miR-6764-5p, hsa-miR-6798-5p, hsa-miR-6804-3p, hsa-miR-6805-5p, hsa-miR-6807-5p, hsa-miR-6851-5p, hsa-miR-6860, hsa-miR-6888-3p, hsa-miR-93-5p, hsa-miR-98-5p
